Paraclostridium sordellii: curated Gene Ontology annotations
Source: UniProt-GOA
Evidence codes: EXP inferred from experiment; IDA direct assay; IMP mutant phenotype; IPI physical interaction; ISS sequence or structural similarity

UDP-glucosyltransferase activity (molecular function, GO:0035251)
- tcsL (Cytotoxin-L): enables, IDA PMID:27303685; enables, IDA PMID:8626586; enables, IDA PMID:27023605

host cell surface receptor binding (molecular function, GO:0046789)
- tcsL: enables, IPI with UniProtKB:Q9H3T3 PMID:32302524; enables, IPI with UniProtKB:Q9H2E6 PMID:32302524

peptidase activity (molecular function, GO:0008233)
- tcsL: enables, IDA PMID:17334356; enables, IMP PMID:27303685

phospholipid binding (molecular function, GO:0005543)
- tcsL: enables, IDA PMID:27023605

toxin activity (molecular function, GO:0090729)
- tcsL: enables, IDA PMID:27303685; enables, IDA PMID:8626586; enables, IDA PMID:27023605

extracellular region (cellular component, GO:0005576)
- tcsL: located in, ISS

host cell endosome membrane (cellular component, GO:0044175)
- tcsL: located in, ISS

host cell plasma membrane (cellular component, GO:0020002)
- tcsL: located in, EXP PMID:27023605; located in, EXP PMID:27303685; located in, IDA PMID:27303685

negative regulation of GTPase activity (biological process, GO:0034260)
- tcsL: involved in, IDA PMID:8626586; involved in, IDA PMID:9632667

negative regulation of Ras protein signal transduction (biological process, GO:0046580)
- tcsL: involved in, IDA PMID:8626586; involved in, IDA PMID:9632667

protein autoprocessing (biological process, GO:0016540)
- tcsL: involved in, IDA PMID:17334356; involved in, IMP PMID:27303685

symbiont-mediated disruption of host focal adhesion (biological process, GO:0141029)
- tcsH (Peptidase C80 domain-containing protein): involved in, EXP PMID:24905543

symbiont-mediated killing of host cell (biological process, GO:0001907)
- tcsH: involved in, EXP PMID:21199912
